microRNA set: RPL28
Species: Homo sapiens
Database: miEAA, miRTarBase mature

microRNAs (59):
- hsa-miR-1237-3p
- hsa-miR-1237-5p
- hsa-miR-128-3p
- hsa-miR-17-3p
- hsa-miR-1827
- hsa-miR-18a-3p
- hsa-miR-1908-5p
- hsa-miR-211-3p
- hsa-miR-26b-5p
- hsa-miR-297
- hsa-miR-3116
- hsa-miR-3180
- hsa-miR-3180-3p
- hsa-miR-3182
- hsa-miR-3196
- hsa-miR-361-5p
- hsa-miR-3612
- hsa-miR-3649
- hsa-miR-3686
- hsa-miR-3689d
- hsa-miR-374a-3p
- hsa-miR-4270
- hsa-miR-4441
- hsa-miR-4443
- hsa-miR-4488
- hsa-miR-4501
- hsa-miR-4504
- hsa-miR-4697-5p
- hsa-miR-4722-5p
- hsa-miR-4742-3p
- hsa-miR-4768-3p
- hsa-miR-484
- hsa-miR-485-5p
- hsa-miR-542-3p
- hsa-miR-567
- hsa-miR-6134
- hsa-miR-637
- hsa-miR-6499-3p
- hsa-miR-650
- hsa-miR-659-5p
- hsa-miR-661
- hsa-miR-663a
- hsa-miR-665
- hsa-miR-6754-5p
- hsa-miR-6787-5p
- hsa-miR-6808-5p
- hsa-miR-6816-5p
- hsa-miR-6840-3p
- hsa-miR-6846-5p
- hsa-miR-6848-5p
- hsa-miR-6851-5p
- hsa-miR-6852-5p
- hsa-miR-6880-5p
- hsa-miR-6882-3p
- hsa-miR-6884-5p
- hsa-miR-6893-5p
- hsa-miR-766-3p
- hsa-miR-7847-3p
- hsa-miR-940
